# castration-resistant prostate carcinoma

Organism: Mus musculus
Source: Rat Genome Database disease ontology annotations
Evidence codes: IEP expression pattern; ISO sequence orthology

A prostate carcinoma that is characterized by continued growth and spread despite the surgical removal of the testes or medical intervention to block androgen production.

Genes annotated directly (13):
- Chd1 (chromodomain helicase DNA binding protein 1): ISO PMID:22722839
- Stat5a (signal transducer and activator of transcription 5A): disease progression, ISO PMID:23660011 | treatment, IEP PMID:23660011
- Nuf2 (NUF2, NDC80 kinetochore complex component): treatment, ISO PMID:28498618
- Akr1c18 (aldo-keto reductase family 1, member C18): ISO PMID:23196782; ISO from CTD PMID:25555457
- Cenpk (centromere protein K): ISO from CTD PMID:29581250
- Asf1b (anti-silencing function 1B histone chaperone): ISO from CTD PMID:29581250
- Zfp367 (zinc finger protein 367): ISO from CTD PMID:29581250
- Trim24 (tripartite motif-containing 24): ISO from CTD PMID:27238081
- Ar (androgen receptor): ISO from CTD PMID:18985049
- Ccne2 (cyclin E2): treatment, ISO PMID:27431942
- Zfp217 (zinc finger protein 217): ISO from CTD PMID:29581250
- Cd46 (CD46 antigen, complement regulatory protein): ISO from CTD PMID:30185663
- Kdm1a (lysine (K)-specific demethylase 1A): ISO from CTD PMID:29581250

Identifier: DOID:0080909
Synonyms: Androgen Independent Prostatic Cancer; androgen-independent prostatic cancers; Androgen-Independent Prostatic Neoplasm; Androgen Independent Prostatic Neoplasms; Androgen Insensitive Prostatic Cancer; Androgen-Insensitive Prostatic Cancers
Parent terms: is a prostate carcinoma
